Set: Narrow Eye Opening (MP:0005287)
Species: Mus musculus
Database: Enrichr library KOMP2 Mouse Phenotypes 2022
Set type: genes associated with a phenotype
Resource: https://www.mousephenotype.org/

Genes (26):
Mysm1 Ctsa Rnf168 Ubac1 Spry4 Sirt1 Barx2 Diaph3 Slc20a2 Txnl1 Rab3gap2 Dsc2 Svep1 Dmac2l Frmd6 Ubl7 Spns2 Spp1 Plekha5 Cdc45 Prepl Zbtb5 Cyb561 Kntc1 Pus1
Thpo
